Hantavirus pulmonary syndrome
Homo sapiens, Enrichr library Rare Diseases GeneRIF Gene Lists

Set type: genes associated with a disease
Resource: https://www.ncbi.nlm.nih.gov/gene/about-generif

Genes (28):
- CASP3 (caspase 3)
- CCL11 (C-C motif chemokine ligand 11)
- CDH5 (cadherin 5)
- CXCL10 (C-X-C motif chemokine ligand 10)
- CXCL8 (C-X-C motif chemokine ligand 8)
- F12 (coagulation factor XII)
- GZMB (granzyme B)
- IFNB1 (interferon beta 1)
- IL15 (interleukin 15)
- IL15RA (interleukin 15 receptor subunit alpha)
- IL6 (interleukin 6)
- ITGB3 (integrin subunit beta 3)
- KDR (kinase insert domain receptor)
- KLK1 (kallikrein 1)
- KNG1 (kininogen 1)
- LGALS3BP (galectin 3 binding protein)
- MTOR (mechanistic target of rapamycin kinase)
- RHOA (ras homolog family member A)
- ROBO4 (roundabout guidance receptor 4)
- RPS6KB1 (ribosomal protein S6 kinase B1)
- SERPINE1 (serpin family E member 1)
- SLIT2 (slit guidance ligand 2)
- SRC (SRC proto-oncogene, non-receptor tyrosine kinase)
- TBK1 (TANK binding kinase 1)
- TNF (tumor necrosis factor)
- TRAF3 (TNF receptor associated factor 3)
- VEGFA (vascular endothelial growth factor A)
- VEGFC (vascular endothelial growth factor C)
